Transcription factor: ZNF585B (zinc finger protein 585B)
Species: Homo sapiens
Database: ChEA3 tissue library, circulatory
Content: genes co-expressed with the factor in samples of this tissue

Co-expressed genes (300):
MROH7, PPIAL4G, HLA-V, PIPSL, RP11-814E24.1, AC079248.1, GABRA2, TARM1, IGHD, CH17-224D4.1, KCNJ6, BTBD19, FAM9A, GABRA1, TNFRSF13B, AC013439.4, IGKV2D-24, DMRTC1B, DMRTC1, AL121578.7, POU2AF1, PDX1, GOLGA2P9, PPP1R26P3, IGHJ6,
RBM47, RP11-844G16.1, DUX4L25, SPATA31E2P, C9orf152, SPRR3, BORCS8, AC004019.10, OR4A6P, PNPT1P2, IGKJ5, CT476828.20, HLA-F, GRM2, CTD-3187F8.6, RP5-945F2.1, RP11-432M8.5, OR5BR1P, TOX3, RP11-436M15.1, RP11-93H10.1, VN1R53P, FGA, KRT26, NUPR1,
ADGRF2P, RP11-361M4.1, RP11-404K5.2, GHC-1077H7.2, WDR87, TRIM71, IGHV3-25, OR2H1, OR2W1, POU5F1P7, RP11-468N14.11, TRBV5-7, RP11-321E2.2, NOS2P4, AC245015.1, CH17-212P11.5, IGKV1-33, HMGB3P20, FAM30C, RP1-292L20.2, CYP4F9P, HAUS8P1, OR11J2P, RP1-197J16.2, RP11-529A4.16,
RP13-24G8.2, SYF2P1, VN1R104P, USP17L9P, SBK1, CCER1, SAGE2P, RP11-170L3.6, ADAP1, DUX4L19, AC114783.1, LINGO3, RP11-501H19.2, TRAJ45, REG3A, FAM90A10, TRBV7-4, RP13-347D8.7, TXNL1P1, ATP5PBP4, CTD-2351A8.1, IGHV3-57, KRTAP5-6, MTND4LP20, PRAMEF15,
PRAMEF26, RP11-363G10.3, RP13-644M16.4, UBQLN1P1, OR4K6P, OR6N2, OR5I1, PRPS1P1, TRIM15, MUC7, CRNN, KRTAP13-4, IGKV6-21, SIX6, HMGB1P17, OR6C65, SALL4P2, PEX12P1, MTND6P10, RP11-529O20.2, TNRC18P3, RP11-249L12.1, GPRC5A, IGLV6-57, GABRA3,
PDP2, HSPE1P26, MTND2P11, AC009237.13, AC009237.5, AC130464.1, AC151960.1, IGKV3D-25, NR1H5P, OR14C36, OR2U1P, OR51H2P, PDCL2P1, RP11-323C15.1, RP11-432M8.20, RP11-529A4.9, RP11-633G11.1, OR6C66P, GPC2, SEPTIN7P2, LARP1BP3, ANTXRLP1, ARRDC5, IGKV1D-12, IGHJ3P,
NANOGP10, RP11-578F21.4, TRAJ12, RP11-598D12.5, MUC5B, GOLGA6L2, MTND1P26, AC144838.2, CFAP70, MAGEB18, GOT2P1, PGAM4P2, MS4A1, CCDC182, RP11-368M16.7, VN1R32P, USP17L22, TMEM78, SRRM4, E2F4P1, DUX4L18, SLC12A5, CFAP65, ZNF19, IGKV2-30,
TRGJP1, CR2, IGHV3-73, DCANP1, NMNAT1P3, C12orf42, MTCYBP11, RP11-405F3.2, TRAV38-1, REG1A, CD19, TNR, IGHV3-53, SAGE4P, NDP, RPL31P54, BANK1, IGKJ4, RP11-647P12.2, MLECP1, RP11-188P8.3, AC009784.4, TRBV19, IGSF9, IGKV1-5,
IGHV1-24, CTNNA2, ALB, TMCO5B, CSH1, PRAMEF5, TTBK1, IFT81, FRG2IP, RP5-1050K3.3, KCNK6, HOXB13, KRTAP24-1, REG1B, TRAJ39, CH507-254M2.5, PPM1E, GOLGA2, TNRC18P2, GAD2, AC067945.3, TRIM53BP, PCYT1B, KIR2DL4, REXO1L2P,
FAM90A13, TRAJ19, RP11-702C7.2, OR52E7P, PABPC1P6, RP11-496I2.7, UBQLN4P2, TRBV3-1, AC073143.1, ACNATP, CTC-457E21.5, ELL2P4, GAGE12H, IGLV3-30, LLNLF-191E4.2, MTCO2P7, OR11Q1P, OR2AS2P, OR5T2, OR6D1P, OR7E160P, RP1-253B10.2, RP11-104D21.2, RP11-291C6.1, RP11-419C19.3,
RP11-432M8.16, RP11-715G15.2, RP13-34L8.8, RPL23AP54, SAA3P, SPRR1A, TRGV11, CDRT15P2, CNNM1, OR51A6P, RP11-815I9.3, CYP11B1, BNIP3P2, IGKJ2, QTRT1P1, ZNF965P, RP11-1003J3.1, TRAJ13, IGHV3-32, AL590235.1, RP3-428A13.1, RP11-111A24.2, OR4H12P, RP11-362I1.2, RPL9P33,
TRAV41, CH17-60O17.7, PLA2G2F, GTF2F2P2, RP11-793L10.1, HMGN1P8, RP11-32B5.5, TRBJ1-3, FAM30B, CRP, RP5-1174J21.2, PRR9, KLK4, IGHV3-15, PRKCB, AC005609.2, AC137527.2, RP11-737O24.3, RP11-345K9.3, SMG1P7, NWD2, CTD-2501O3.2, RP11-642E20.2, RP4-673D20.5, AC110754.3
